# histidine ammonia-lyase activity

Organism: Dictyostelium discoideum
Source: Gene Ontology annotations
Aspect: molecular function
Evidence codes: IEA electronic annotation; ISS sequence or structural similarity

Catalysis of the reaction: L-histidine = trans-urocanate + NH4+.

Genes annotated directly (3):
- hal (histidine ammonia-lyase): enables, IEA; ISS
- DDB_G0273787 (hypothetical protein): enables, IEA
- DDB_G0273081 (hypothetical protein): enables, IEA

Identifier: GO:0004397
Parent terms: is a ammonia-lyase activity
